Term: retinal disease
Species: Homo sapiens
Database: DISEASES (Jensen lab), experiments channel; confidence from 1 to 5
Description: An eye disease that is located in the retina.
Identifier: DOID:5679
Synonyms: retinal diseases; RETINAL DISORDER; RETINAL DISORDERS
Parent terms: is a eye disease
Child terms with annotated genes: retinal vascular disease (15); retinal detachment (7); retinal degeneration (305)
Further genes annotated only to more specific terms: 326

Genes annotated directly: confidence 1, TIGA (11):
- RAD52 (RAD52 DNA repair protein)
- ERC1 (ELKS/RAB6-interacting/CAST family member 1)
- RPS21 (ribosomal protein S21)
- SLC7A5 (solute carrier family 7 member 5)
- CA5A (carbonic anhydrase 5A)
- CABLES2 (Cdk5 and Abl enzyme substrate 2)
- KLHDC4 (kelch domain containing 4)
- LAMA5 (laminin subunit alpha 5)
- RBBP8NL (RBBP8 N-terminal like)
- WNK1 (WNK lysine deficient protein kinase 1)
- GATA5 (GATA binding protein 5)

Genes annotated directly: confidence 2, TIGA (5):
PHGDH, CPS1, REG4, ZNF697, HMGCS2
